# Striatonigral Degeneration, Infantile

Organism: Rattus norvegicus
Source: Rat Genome Database disease ontology annotations
Evidence codes: ISO sequence orthology

Genes annotated directly (1):
- Nup62 (nucleoporin 62): ISO from CTD; ISO from OMIM

Identifier: DOID:9008334
Synonyms: FAMILIAL INFANTILE BILATERAL STRIATAL NECROSIS; familial striatal degeneration; IBSN; infantile bilateral striatal necrosis; NUP62-RELATED CONDITION; SNDI
Parent terms: is a striatonigral degeneration
